Gene list: PMC9214859-Table4.xlsx-CLR-circRNA DCLK3
Species: Homo sapiens
Database: Enrichr library Rummagene kinases
Study: PMC9214859
Set type: gene sets mined from supplementary tables of open-access papers
Resource: https://rummagene.com/

Genes (44):
- CNOT6L (CCR4-NOT transcription complex subunit 6 like)
- ASH1L (ASH1 like histone lysine methyltransferase)
- ZNF292 (zinc finger protein 292)
- HIPK3 (homeodomain interacting protein kinase 3)
- PTPRM (protein tyrosine phosphatase receptor type M)
- MTHFD2L (methylenetetrahydrofolate dehydrogenase (NADP+ dependent) 2 like)
- MAN2A1 (mannosidase alpha class 2A member 1)
- MYPN (myopalladin)
- PAN3 (poly(A) specific ribonuclease subunit PAN3)
- ZEB1 (zinc finger E-box binding homeobox 1)
- PPM1B (protein phosphatase, Mg2+/Mn2+ dependent 1B)
- PPP1R12B (protein phosphatase 1 regulatory subunit 12B)
- NSD2 (nuclear receptor binding SET domain protein 2)
- UBE2D2 (ubiquitin conjugating enzyme E2 D2)
- PHF21A (PHD finger protein 21A)
- KLHL24 (kelch like family member 24)
- DCUN1D4 (defective in cullin neddylation 1 domain containing 4)
- ZNF148 (zinc finger protein 148)
- ZFX (zinc finger protein X-linked)
- UXS1 (UDP-glucuronate decarboxylase 1)
- UBR3 (ubiquitin protein ligase E3 component n-recognin 3)
- LCOR (ligand dependent nuclear receptor corepressor)
- EVI5 (ecotropic viral integration site 5)
- SLC35F5 (solute carrier family 35 member F5)
- ARIH1 (ariadne RBR E3 ubiquitin protein ligase 1)
- PUM1 (pumilio RNA binding family member 1)
- RBM33 (RNA binding motif protein 33)
- ELF2 (E74 like ETS transcription factor 2)
- ERBIN (erbb2 interacting protein)
- CACNA1C (calcium voltage-gated channel subunit alpha1 C)
- GBE1 (1,4-alpha-glucan branching enzyme 1)
- MAPKAP1 (MAPK associated protein 1)
- MKLN1 (muskelin 1)
- GIGYF2 (GRB10 interacting GYF protein 2)
- ZMYND11 (zinc finger MYND-type containing 11)
- CREBRF (CREB3 regulatory factor)
- RSRC1 (arginine and serine rich coiled-coil 1)
- ESRRG (estrogen related receptor gamma)
- LRCH1 (leucine rich repeats and calponin homology domain containing 1)
- METTL9 (methyltransferase 9, His-X-His N1(pi)-histidine)
- MLIP (muscular LMNA interacting protein)
- PSD3 (pleckstrin and Sec7 domain containing 3)
- RRAS2 (RAS related 2)
- PMS1 (PMS1 homolog 1, mismatch repair system component)
